Organism: Mus musculus
Source: Mouse Genome Informatics, Mammalian Phenotype annotations of single-gene genotypes
Further genes annotated only to more specific terms: 691

Genes whose perturbation gives this phenotype (3):
- dup (dumpy-Oda): dup/dup
- m10Anu: m10Anu/m10Anu PMID:23469164
- Pdpk1 (3-phosphoinositide dependent protein kinase 1): Pdpk1<tm1Dral>/Pdpk1<tm1Dral> PMID:18347057

Phenotype: abnormal kidney size
anomalous physical bulk one or both of the organs responsible for urine secretion
Identifier: MP:0002706
Parent terms: is a abnormal kidney morphology
Child terms with annotated genes: abnormal kidney weight (180); increased compensatory renal growth (2); decreased compensatory renal growth (1); small kidney (415); enlarged kidney (325)
